Organism: Schizosaccharomyces pombe
Source: PomBase single-locus phenotype annotations

Genes whose perturbation gives this phenotype (2):
- rev1 (deoxycytidyl transferase Rev1): rev1delta (deletion, reporter gene assay) PMID:20453833
- rev3 (DNA polymerase zeta catalytic subunit Rev3): rev3delta (deletion, reporter gene assay) PMID:20453833

Phenotype: normal error-free translesion synthesis of cyclobutane pyrimidine dimers
A cell phenotype observed in the vegetative growth phase of the life cycle in which the repair of cyclobutane pyrimidine dimers by error-free translesion synthesis is normal (i.e. indistinguishable from wild type).
Identifier: FYPO:0005328
Synonyms: normal error-free translesion synthesis across TT-CPD; normal error-free translesion synthesis of cyclobutane pyrimidine dimers during vegetative growth
Parent terms: is a normal error-free translesion synthesis
